Organism: Danio rerio
Source: Alliance of Genome Resources disease annotations
Evidence codes: IEA electronic annotation

Associated genes (1):
- cenpe (centromere protein E): implicated via orthology, IEA based on CENPE (Hsa)

Disease: primary autosomal recessive microcephaly 13
A primary autosomal recessive microcephaly that has material basis in homozygous or compound heterozygous mutation in the CENPE gene on chromosome 4q24.
Identifier: DOID:0070283
Synonyms: CENPE-RELATED CONDITION; MCPH13
Parent terms: is a autosomal recessive primary microcephaly
